monosaccharide binding
Homo sapiens, Harmonizome dataset GO Molecular Function Annotations 2015

Interacting selectively and non-covalently with any monosaccharide. Monosaccharides are the simplest carbohydrates; they are polyhydroxy aldehydes H[CH(OH)]nC(=O)H or polyhydroxy ketones H[CHOH]nC(=O)[CHOH]mH with three or more carbon atoms. They form the constitutional repeating units of oligo- and polysaccharides. (Gene Ontology, GO_0048029)

Link: http://amigo.geneontology.org/amigo/term/GO:0048029
Set type: molecular function

Genes (65):
ACR ALDOA ALDOB ALKBH3 BSG CD207 CD209 CLEC17A CLEC4F CLEC4M CLN5 COLEC10 COLEC11 COLEC12 DBH DPM1 EGLN1 EGLN2 EGLN3 ENG FBP1 FUCA1 FUCA2 FUOM G6PD
GALK1 GCK GNPNAT1 GPI GYG1 GYS1 HK2 IGF2R LGALS9 LMAN1 LMAN2 LMAN2L M6PR MBL2 MRC1 OGFOD1 OGFOD2 OGFOD3 P3H1 P3H2 P3H3 P4HA1 P4HA2 P4HA3 P4HTM
PAM PFKL PFKM PGLS PHYH PLOD1 PLOD2 PLOD3 PYGL RPIA SELP SLC2A8 TMLHE UGP2 UPK1A
